Set: purine ribonucleotide metabolic process (GO:0009150)
Species: Caenorhabditis elegans
Database: WormEnrichr library GO Biological Process AutoRIF Predicted zscore
Set type: genes predicted for the term from their co-expression with genes already linked to it

Genes (200):
aat-5, abts-3, acy-1, acy-2, aex-3, amt-3, apt-9, arcp-1, arrd-6, bug-1, C03H5.6, C26D10.6, C29H12.6, cab-1, cah-6, cal-4, camt-1, ccb-1, cdka-1, cest-19, cfi-1, cha-1, che-12, ckk-1, ckr-2,
cla-1, clh-2, clip-1, cmk-1, cpna-5, daf-37, daf-5, dgk-1, dgk-3, dgk-5, DH11.5, dlk-1, dmsr-1, dmsr-8, dop-2, dop-5, dyc-1, dyn-1, eat-4, egl-10, egl-19, egl-2, egl-21, egl-8, exp-2,
F10E7.9, F19C6.3, F20D6.8, F21D12.3, F28E10.1, F32B5.7, F54E4.3, F54G2.1, F57C7.4, flp-1, fmil-1, frm-3, frm-8, gar-1, gar-2, gbb-1, gbb-2, gfrl-1, glb-24, glb-25, glc-3, glr-5, gpa-7, gpcp-1, gpr-158,
H01G02.3, H10E21.5, H11E01.3, hda-4, hif-1, hlh-30, ida-1, ilcr-1, inx-1, jip-1, jnk-1, jph-1, K02F2.5, K05F1.6, kcc-2, kcnl-1, kcnl-3, kin-1, kin-29, klp-4, kvs-3, lec-3, lev-10, lgc-39, lgc-56,
lim-9, madd-4, marc-5, mec-1, mfsd-6, mgl-3, mpz-1, nca-2, ncx-4, nep-11, nep-21, nep-26, nhr-1, nlp-14, npr-2, npr-7, nrsn-1, nrx-1, nssp-70, olrn-1, pde-1, pde-3, pde-4, pdf-1, pdfr-1,
pghm-1, pitp-1, plc-1, pll-1, prhg-1, ptl-1, ptp-3, qui-1, rab-3, rbf-1, rga-6, rgs-6, rhgf-1, rimb-1, rpy-1, sad-1, sbt-1, scd-2, seb-3, shk-1, shl-1, sipa-1, slo-1, slo-2, snt-4,
sol-1, srsy-2, sul-2, syd-1, T12A7.2, T13H5.1, T28D6.4, T28D6.5, tag-180, tax-6, tbc-16, tbc-8, tmc-1, tmem-132, tom-1, tpa-1, trk-1, trp-2, twk-17, twk-2, twk-43, tyra-3, ubc-17, unc-1, unc-10,
unc-103, unc-104, unc-13, unc-14, unc-18, unc-2, unc-25, unc-36, unc-41, unc-43, unc-49, unc-58, unc-7, unc-73, unc-77, unc-79, unc-80, unc-9, VM106R.1, W05H12.1, Y54G2A.26, Y73F8A.5, ZC581.9, zfh-2, ZK265.7
